GOBP_INOSITOL_TRISPHOSPHATE_BIOSYNTHETIC_PROCESS
Homo sapiens, MSigDB 2026.2.Hs, GO biological process

inositol trisphosphate biosynthetic process

Exact source: GO:0032959

Members (6):
NTSR1 GPER1 P2RY1 LHCGR SCP2 P2RY6
